Organism: Canis lupus familiaris
Source: Gene Ontology annotations
Aspect: biological process
Evidence codes: IEA electronic annotation

Genes annotated directly: involved in, IEA (8):
ADCY6, AKAP8, CCL19, CCL21, CCR7, PTGER2, PTGER4, SFRP1

GO term: cellular response to prostaglandin E stimulus
Any process that results in a change in state or activity of a cell (in terms of movement, secretion, enzyme production, gene expression, etc.) as a result of a prostagladin E stimulus.
Identifier: GO:0071380
Parent terms: is a response to prostaglandin E; is a cellular response to prostaglandin stimulus; is a cellular response to alcohol; is a cellular response to ketone
